GO term: positive regulation of SREBP signaling pathway
Species: Xenopus tropicalis
Database: Gene Ontology annotations
Description: Any process that activates or increases the frequency, rate or extent of the SREBP signaling pathway.
Identifier: GO:2000640
Synonyms: positive regulation of SREBP-mediated signaling pathway; positive regulation of SREBP-mediated signalling pathway
Parent terms: is a positive regulation of intracellular signal transduction; is a regulation of SREBP signaling pathway
Regulates: positively regulates SREBP signaling pathway
Aspect: biological process
Evidence codes: IEA electronic annotation

Genes annotated directly (1):
- spring1 (SREBF pathway regulator in golgi 1): acts upstream of or within, IEA
